GO term: cardiolipin biosynthetic process
Species: Candidozyma auris
Database: Gene Ontology annotations
Description: The chemical reactions and pathways resulting in the formation of cardiolipin, 1,3-bis(3-phosphatidyl)glycerol.
Identifier: GO:0032049
Parent terms: is a phosphatidylglycerol biosynthetic process; is a cardiolipin metabolic process
Aspect: biological process
Evidence codes: IEA electronic annotation

Genes annotated directly (1):
- B9J08_001039: acts upstream of or within, IEA
